Organism: Homo sapiens
Source: Harmonizome dataset COMPARTMENTS Curated Protein Localization Evidence Scores (part 1 of 2)
Set type: cellular component
Association: protein-cellular component associations by integrating evidence from manual literature curation
Measurement: association by literature curation

Genes (4381):
NSRP1, ITGA8, ITGA1, ITGA2, ITGA3, ITGA4, ITGAV, ITGAL, ITGAD, CPEB3, ABAT, AAAS, CALM2, CALM3, CALM1, DLGAP2, DLGAP5, FBXL19, HLA-DQB2, CHMP7, LRRC26, ATP5F1C, RAB3GAP2, RAB3GAP1, DAG1,
PSMB7, PSMB6, PSMB5, PSMB4, PSMB3, PSMB2, PSMB1, TAP1, TAP2, PPP3CA, PPP3CB, RPL12, SAP30, MCL1, FBXO10, FBXO11, FBXO17, MAP10, MAP1S, CCP110, RPL18A, PCNA, ILF3, ILF2, NDEL1,
PAXIP1, DYNC1I1, VPS28, DYNC1I2, SKA1, SKA3, SKA2, LAMB1, MPHOSPH8, MPHOSPH6, MGA, ZW10, NUP107, TNNT1, XRCC3, XRCC2, XRCC5, XRCC4, XRCC6, FTL, BACC1, BCL3, CLMP, ELP6, ELP5,
ELP4, ELP3, ELP2, ASXL1, ASXL2, CPLX2, RIPK1, RIPK2, MMS19, FBF1, ACTN4, HEMK2, SPDL1, SUPV3L1, TRMT112, TSPAN17, EAF1, EAF2, FOXF2, SYNCRIP, KLHL12, KLHL13, MEAF6, NOTCH1, NOTCH2,
NOTCH3, POC1A, POC1B, SNRPD3, SNRPD2, SNRPD1, IFT43, MARK2, WDR12, WDR19, KCTD13, CRCP, TUBA1C, TUBA1B, TUBA1A, MPHOSPH10, NXF2B, EDC4, ANAPC1, ANAPC2, ANAPC5, ANAPC4, ANAPC7, PSMD14, PSMD11,
PSMD10, PSMD13, PSMD12, EXOSC10, EEF1A1, DHX29, ZFHX3, RFC2, TRIM5, NUP62, DCXR, NFYC, NFYB, NFYA, SKIL, SPAST, CEP128, EIF4EBP3, PDHA1, ERCC6, MRPS17, CD247, MRPS9, MRPS6, LSM6,
BCL2L11, GTF2H3, GTF2H2, GTF2H1, GTF2H4, SMARCC2, SMARCC1, BLOC1S6, BLOC1S1, YBX1, NCOA6, RIF1, AP1S1, ERG, HAND2, NSMCE3, UBA52, FANCG, FANCE, FANCC, FANCB, FANCA, HNRNPAB, FANCM, FANCL,
HNRNPA3, HNRNPA1, HSPD1, CIAO3, KRIT1, WWP1, AFF4, WASHC5, PHF20, GPR62, GPR63, GPR61, RPAP2, INSM1, PEX11G, CRNKL1, SUPT5H, RPL7A, NDE1, DYNLT3, STRAP, UBL4A, RRP8, SCNN1B, SCNN1A,
TSLIG3B, PPIE, CAMSAP1, DCP2, RBM22, CD200R1, ARL3, MLXIPL, DCTN2, DCTN1, RPS4Y1, KNTC1, ITGB1, ITGB3, ITGB2, ITGB5, ITGB4, ITGB7, ITGB6, ITGB8, RAN, LY96, TEFM, RNASEH2A, RNASEH2C,
RNASEH2B, HNRNPR, HNRNPL, ABCB6, SNRNP200, ITGA10, ITGA11, MAML1, PEX5L, LRP2, LRP8, C8A, TBCCD1, MAP6, MAP4, MAPT, SUPT4H1, EED, PDHB, SGF29, CHRNA4, CHRNA7, CHRNA2, CHRNA3, TTC21B,
AP5Z1, TSLIG2, CDCA8, RELA, COPS8, COPS2, COPS3, COPS6, COPS4, COPS5, TEX10, CXADR, PATL1, MAD2L2, MAD2L1, DYNLL1, GPS1, GPS2, RICTOR, WAPL, MORF4, PCM1, MAD2L1P1, MRPL11, MRPL12,
MRPL13, MRPL18, RTRAF, NBN, NFKB2, SIAH1, P2RX3, P2RX2, RMDN3, DIS3, BAP1, SHARPIN, MTUS1, DST, CAPZA1, TRPC4AP, GRIN3A, FADD, RPL37A, VPS53, SNW1, UPF1, UPF2, KRT6C, PINX1,
AEBP2, MAGOH, SOD1, INO80, CR1L, NUP153, SERPINA5, ANP32E, ALMS1, GPR119, NEDD9, SFR1, BUB1, BUB3, OGT, FOXE3, SKI, GEM, RPS26, RPS27, RPS24, RPS25, RPS23, RPS20, RPS21,
RPS28, RPS29, ATRX, SNAPC4, ODF2, CIAO2B, WDR5, CHRAC1, TRIM55, TRIM54, PARD3, RFC5, RFC4, RFC1, CBX8, CBX7, CBX6, CBX4, CBX3, CBX2, CBX1, SHOC2, ERCC8, ERCC1, ERCC2,
ERCC3, ERCC4, MRPS16, MRPS15, MRPS14, PFKM, PFKL, SSR4, OXA1L, DPM3, DPM2, DPM1, CHURC1, NIPBL, CKAP2, CKAP5, BCL2L1, MEFV, OS9, NPHS2, TMED7, HNRNPU, HNRNPK, HNRNPM, HNRNPC,
HNRNPD, HNRNPF, TADA1, TADA3, SRP54, H4C3, H4C2, H4C1, H4C6, H4C5, H4C4, H4C12, H4C11, H4C9, H4C8, H4C13, AHCTF1, ARL2BP, CHM, TRADD, ISY1, XAB2, DCAF7, DCAF6, DCAF5,
DCAF4, DCAF8, POLR3F, POLR3G, POLR3D, POLR3E, POLR3B, POLR3C, POLR3A, POLR3H, TNP1, RBCK1, URI1, RPL8, RPL9, RPL6, RPL4, RPL5, RPL3, SCX, KLHL42, RPL7, APAF1, ACVR1, SWSAP1,
HOOK2, HOOK3, HOOK1, CAMK2D, CAMK2G, CAMK2B, PRKDC, KLHL41, REST, PHF21A, JAKMIP1, PTGES3, SYF2, MCM8, CCAR2, MRPS18A, MRPS18B, MRPS18C, MTREX, DNAJC10, EPRS1, SCML2, NUP214, FIS1, CYP2A6,
GET4, GCH1, HSPA1B, HSPA1A, ELP1, CACTIN, DKC1, CLTCL1, GCOM1, MEN1, TTI1, TADA2A, CNOT12, MAT2B, KNL1, FHIP1B, ACTC1, DSN1, RACK1, RAD51D, RAD51C, RAD51B, GATAD2A, KCNS1, SPOP,
TP53BP1, CACNA2D1, KLHL7, KLHL3, KLHL8, KLHL9, DDB2, SYNE1, SYNE2, SYNE3, KCNMA1, FLNA, TESPA1, PSMD8, PSMD4, PSMD7, PSMD6, PSMD1, PSMD3, PSMD2, COPS7B, COPS7A, NAF1, CEP350, TUBB,
HDAC1, HDAC3, HDAC2, HDAC5, HDAC6, HDAC9, HDAC8, PLA2R1, SRCAP, MAP3K11, TM7SF2, HDAC11, HDAC10, IKBKG, SYNM, POLE3, MALT1, DNAH17, UBE2L3, RGS14, RGS11, MZT2A, MZT2B, ZNF703, GRIN1,
DHX8, DHX9, NUP98, XPC, NUP93, GTSE1, NSL1, SMAD5, SMAD6, SMAD7, SMAD1, SMAD2, SMAD3, PLRG1, TCEA2, LEO1, RBMXL1, PNN, APP, APC, CDC5L, SBDS, AP2A1, NSUN2, NSUN4,
PAGR1, BRD8, BRD1, CSF2RB, DMD, SEH1L, ATAT1, WASHC4, OLR1, SRRM1, SRRM2, IL4R, DYNC1LI1, PRKACA, PRKACB, NUP160, GNA15, MAU2, CSNK1A1, LDLR, CAVIN3, ATP5F1A, LMNA, TMEM102, KRT3,
KRT7, KRT5, KRT4, DACT1, INSR, MRPL39, RPA4, RPA1, RPA3, RPA2, PHC1, PHC3, PHC2, MACROH2A1, PEDS1-UBE2V1, MSL2, NUP85, YTHDF2, PYCARD, UBE2D2, UBE2D1, SAP130, WASHC3, FBXO31, REV3L,
MRPL43, MRPL42, MRPL49, MRPL48, NEK6, NEK7, NEK2, CCSAP, CCDC6, AURKA, AURKB, AURKC, CAV2, CAV3, CAV1, SARNP, MRPS28, MRPS26, MRPS24, MRPS22, MRPS21, FBXL3, FBXL5, TBPL1, ATP5PF,
ATP5ME, ATP5PD, ATP5PO, ATP5F1B, ATP5F1E, ATP5F1D, CLPX, CLPP, CLP1, GABRQ, KRT16, KRT14, KRT13, KRT10, KRT18, ARIH1, CHRFAM7A, NDUFA11, NDUFA12, NDUFA13, GNG5, UGT3A1, SMARCE1, MTOR, PRP4K,
ROR1, TRRAP, HSPB1, LIG4, PEDS1, TAF7, TAF6, TAF5, TAF4, TAF3, TAF2, TAF1, TAF9, PSMA3, ARFGEF1, IL12B, IL12A, FIGLA, LIN28A, SNRPB2, KIF4A, DMTN, EIF4E2, WDR77, PRPF8,
PRPF3, PRPF4, PRPF6, PCF11, ZWINT, BABAM1, NDC1, TRIM21, DNAJC21, BAG6, AGO1, AGO2, AMFR, RPS18P12, LPXN, NUP43, TARBP2, ITLN1, EXOSC8, EXOSC9, EXOSC2, EXOSC3, EXOSC1, EXOSC6, EXOSC7,
EXOSC4, EXOSC5, INCENP, SKP2, SKP1, TFIP11, SUN2, SUN1, GPER1, TNRC6A, USP22, CARD8, ARHGEF2, MTG2, MTG1, MAEA, TXNL4A, DDX5, DDX6, DDX1, ZNF217, PRR5L, JPH1, SLITRK5, CEP76,
ATP5MF, SF1, DDX39B, PEX11A, PEX11B, PAFAH1B1, ACTB, CSPP1, USP33, SUPT7L, PIN4, SNRNP40, NUF2, GSK3A, GSK3B, MED30, CASC3, KCNJ16, GEMIN7, AKTIP, ZC3H8, NUP88, RADIL, GCM1, MED23,
RPRD1A, RPRD1B, ZNF66, NCAPH, NCAPG, CIAO1, PARP4, EIF3C, EIF3D, EIF3G, BCAS2, CD8A, CD8B, RFC3, TICAM1, TICAM2, REEP2, CECR2, SEC31B, SEC31A, DLG1, RCC2, SPTLC2, SPTLC3, SPTLC1,
ABCD4, NUP133, NDUFAF1, PRKAR1B, CHAF1A, CHAF1B, BIN2, FOXP3, IL10RB, MSL3, SVIL, ATP6V0D2, ATP6V0D1, PSMA2, PSMA1, PSMA7, PSMA4, PSMA5, ENKD1, EIF3CL, CCNY, CCNF, CCNH, CDC25B, A1CF,
SDHC, CAPZB, TOMM5, SKIC3, HMGB2, GEMIN8, GEMIN6, GEMIN4, GEMIN5, MCRS1, KIF18A, EIF3H, EIF3I, EIF3J, EIF3K, EIF3L, EIF3M, SLX1A, EIF3A, EIF3B, EIF3E, EIF3F, NOL11, BARD1, RALY,
ERCC6L, VPS37D, VPS37C, VPS37B, VPS37A, RBM8A, MIS12, NXF2, NXF3, FAF1, CDC27, CDC26, RPL35A, GCN1, PPP1R12A, VPS39, CEP95, GPRC5C, TSC1, AHSP, GATB, GATC, DNAH1, DNAH7, DNAH8,
GNB1, CSTF2, BPTF, ADGRV1, RBX1, DTNBP1, CDC14A, SS18L1, UCHL5, PRELID1, SETD1A, SETD1B, SCTR, HNRNPH1, HNRNPH3, HNRNPH2, DCAF13, DCAF12, DCAF11, DCAF10, DCAF17, DCAF16, RPRD2, KLHL25, KLHL21,
KLHL20, KLHL22, POLE, POLB, PSMD9, CDC23, PRC1, NUDT21, GLE1, KIF14, KIF15, KIF11, NLRP1, NLRP3, PSEN2, PSEN1, CNOT9, IGF2BP1, ZFP36, LOXL4, VIPR1, CACNG8, CACNG3, CACNG6, CACNG7,
RANBP17, LAS1L, COPB2, SNX17, NEFL, NEFH, OTX2, YEATS4, HMGA2, EEF1B2, BRAP, UPF3B, CLASP2, CLASP1, NELFB, NELFA, NELFE, APOA5, XPO1, XPO7, NFRKB, MSL1, DPY30, TAF5L, MED1,
MED4, MED8, TCF3, AP3S2, AP3S1, PITX2, AXIN1, ORMDL3, CD3D, CD3E, CD3G, KAT2B, KAT2A, CSNK2B, SMARCB1, TSC2, SMC4, PRPF19, TRAF6, TRAF7, PABPN1, POLR1C, POLE2, GRM7, GRM1,
DYRK2, ELL3, ELL2, CEP44, NABP2, NABP1, TPR, FLT4, FLT1, SET, TSHR, PFKFB1, PPP4R4, PPP4R2, TMED10, PSRC1, SRPRB, CTDNEP1, IL23R, POLE4, TOMM20, TOP2A, ABRAXAS2, SGCE, SGCD,
SGCB, SNRNP70, RPL37, NUMA1, RPL31, ENC1, BLOC1S5, BLOC1S3, BLOC1S2, EMC9, EMC8, EMC3, EMC2, EMC1, EMC7, EMC6, EMC4, DNAH2, EXOC1, CENPO, CENPN, CENPM, CENPK, CPAP, CENPI,
CENPH, CENPF, CENPE, RAMP1, RAMP3, RAMP2, CENPW, CENPV, CENPU, CENPT, DHX38, DHX35, MYO9B, MYO9A, EZH1, EZH2, NDUFB9, NDUFB8, NDUFB7, NDUFB6, NDUFB5, NDUFB4, NDUFB3, NDUFB2, NDUFB1,
STAP1, PGGT1B, KANSL3, KANSL2, KANSL1, RYR2, UPP2, P4HB, SPAG5, CIMAP1D, GOPC, SPTSSA, SPTSSB, ABCA2, VLDLR, RAD50, RNF31, INTS3, MYL7, FAM110C, SPTB, CORO2A, STK38, PHF5A, DNAH3,
CHRNB2, CHRNB4, MAP2K2, PSMF1, UTP4, IFT122, SNF8, CACYBP, CAND1, PRPS1, BRPF3, BRPF1, LUZP6, FBXL15, AFTPH, MTCL1, ATP1A4, ATP1A3, ATP1A1, CFLAR, LARP4B, ZAP70, RAC3, VCL, TUBG1,
TUBG2, UTRN, MRPL27, MRPL20, MRPL28, MYO1F, MYO1E, MYO1C, MYO1A, ANAPC13, BCR, CEP57, WRAP53, SMAD4, EVI5, TERF1, RASSF1, CHD4, CHD8, SKIC2, TTC8, QRSL1, GRIN2B, GRIN2A, CDC73,
BRF1, LIMD1, ERC1, CDK14, KRT76, KRT71, TBC1D5, CNOT6L, ITGB3BP, DDX23, DDX20, AFF1, DAXX, GNAS, NAA11, GPAA1, UBE2B, H2BC21, C1D, HBB, TPX2, GPR101, RNF8, RNF7, RNF2,
EPM2A, ACTR8, ACTR5, ACTR3, ACTR2, CDKN1A, PELP1, S100A1, SINHCAF, SEC24D, SEC24C, COPZ1, COPZ2, RUVBL1, RUVBL2, DYNC2H1, STX4, STX6, RPS3A, DRG1, KIF2A, KIF2C, BRCA1, BRCA2, KIF24,
KIF23, SMURF2, YY1, INSIG1, COPG2, PLK1, CWC15, PCGF1, PCGF3, PCGF2, PCGF5, PCGF6, MAGED1, SMC1A, SMC1B, NDUFV2, NES, PFDN2, PFDN6, DTNA, LATS2, LATS1, DDOST, H1-9P, MCOLN1,
TAF1B, MX2, EFTUD2, ERLIN1, ERLIN2, CPSF7, CPSF6, CPSF4, CPSF3, CPSF2, CPSF1, MAD1L1, HEPACAM2, SGO1, SGO2, CR2, SRP68, CSNK1D, DCP1A, SREBF2, MTA1, MTA2, POLR3GL, KCNIP2, ZWILCH,
RGPD8, ACTL7A, PPP2R3A, CEP97, PIGP, TMEM214, FBXW8, FBXW4, FBXW5, FBXW7, CCT6A, PYM1, INIP, KAT8, KAT5, KAT7, PNRC2, GAPDH, CTDP1, CAMK1D, H4C16, TDRD7, EIF4G2, TLK2, ASCC1,
CACNB3, CACNB4, KIF20B, KIF20A, RPL3L, GNAT3, GNAT2, ADRM1, RPL38, RPL39, RPL36, RPL34, RPL35, RPL32, RPL30, BUB1B, PPWD1, SENP3, SENP2, SNPH, RPL23A, HASPIN, NCKAP1L, KATNA1, KNSTRN,
PMF1, TRPV3, FGFR1, AP2S1, NAA15, UBE2N, UBE2A, UBE2C, UBE2S, NDUFA6, NDUFA7, COXFA4, NDUFA5, NDUFA2, NDUFA3, NDUFA1, NDUFA8, NDUFA9, BIRC6, BIRC5, TRAT1, HAUS8, HAUS6, HAUS7, HAUS4,
HAUS5, HAUS2, HAUS3, HAUS1, H2BC6, H2BC7, H2BC8, H2BC3, H2BC4, H2BC13, H2BC14, H2BC15, H2BC17, H2BC9, H2BC10, H2BC11, TNFAIP1, RNPC3, RFTN1, GFI1, RET, RBM5, RBM4, RBMX, ALYREF,
MTERF4, VAMP2, VAMP8, SEC13, CEP19, FBXO4, FBXO5, FBXO6, FBXO7, FBXO8, FBXO9, SNTB2, SNTB1, CORO1A, LZTFL1, GPR20, KCNMB3, KCNMB2, KCNMB4, FCRL5, PLXNB1, SIRT2, SIRT1, SIRT7, KDM6A,
SNAP25, SNAP29, CCT8, CCT2, CCT3, CCT7, CCT4, CCT5, STAG3, SWI5, CTNNB1, TOB1, SNX2, SNX1, SNX4, RPL27A, PHKG2, DLAT, MED11, MED12, MED13, MED14, MED16, MED17, MED18,
HMGA1, MUSK, SCNN1G, EIF5A, TUBB6, RPL13A, APEX1, KMT2B, KMT2A, KMT2E, ZNF713, LRPPRC, RO60, MACF1, DICER1, AQR, NCBP1, NCBP2, NT5DC3, CDC40, CDC42, MEF2C, RPLP2, RPLP1, RPLP0,
CACNA1C, CACNA1D, CACNA1F, ABCF1, PRKAB2, DDR1, PEX19, PEX14, DCUN1D1, MTTP, HBA1, NCOR1, TES, ALS2, MT-ATP8, TUBB4B, LMO4, LMO7, PSMC1, PSMC2, PSMC3, PSMC4, PSMC5, PSMC6, PHB2,
EPB41, SPICE1, THRAP3, RCHY1, MCM7, MCM6, MCM5, MCM4, MCM2, MCM9, SQSTM1, EPC1, EP400, SART1, NHERF4, MED7, UMOD, RNF168, MRPL51, ATXN2, LEPR, NHEJ1, NCF1C, SNRPA1, TRPC4,
NOD2, DYNC1H1, VPS18, VPS11, LAMC1, TERT, EMC10, CASP5, CASP8, CASP9, PKD1L1, KRT20, SRP14, SRP19, SPACA9, NCF1, NCF4, IRAK1, SMARCD3, SMARCD2, SMARCD1, CEP290, TNKS, ACVR1C, TNNT3,
TNNT2, DMAP1, MITF, RPTOR, SLU7, PKP4, PLXDC1, PAAF1, RAMAC, ATXN7L3, TNNI2, TNNI3, SUZ12, LSM2, MZT1, GAN, SUV39H1, DIS3L, CRBN, TSG101, CXXC1, WTIP, DIPK2A, DDX41, PGAM5,
PPP1R9B, ATXN2L, KATNB1, MTBP, PRMT5, PPARGC1A, PPARGC1B, RBPJ, BLOC1S4, ARPC1A, PPIL1, MOV10, CELF1, DDB1, PLCG1, H4C15, H4C14, IKBKB, EPAS1, CHAMP1, PNPT1, SCN2B, PRPF31, SPOPL, SNORA29,
ZNF207, NPPB, BABAM2, RPS15A, FBXL7, CTR9, MRPL41, HTT, LRRC8A, ELL, SACK1D, NPM1, ESS2, PPP3R1, AP5S1, SERP1, NPR1, EGFR, WDR82, WDR83, AJUBA, USP28, ARHGEF7, JTB, MYO3A,
RPL41, RACGAP1, KEAP1, TSLIG1, SMN2, POLA1, SMN1, CARD10, CARD17P, CUL4A, CUL4B, MAPRE1, MED29, MED21, MED20, MED22, MED24, MED27, SEPTIN9, TRIAP1, HMGXB4, BAHD1, ECT2, ZCCHC8, NR3C2,
ATP6V1D, ATP6V1F, DTL, ATP6V1H, RBM14, MVP, ALK, ALB, SOX9, NCALD, CD4, ADCYAP1R1, GOLGA3, DNM2, MRPL58, RAD23B, RCOR1, STRA13, ZRSR2, DNM1L, PLEKHG6, RNF11, FRG1, BOP1, EIF2B4,
EIF2B5, EIF2B2, EIF2B3, EIF2B1, IFT140, PSMA6, MBNL1, NDRG1, SRSF1, CLNS1A, ZER1, ZNF326, SF3B3, PIGC, PIGH, PIGR, PIGS, PIGT, PIGU, PIGY, NTRK1, NTRK2, NTRK3, AKAP4, EIF2A,
CETN2, CETN1, CDK5RAP2, BAX, SRP9P1, NUCLEOLIN, ACR, ATP5MG, TCP11L1, TAOK2, NSMCE1, NSMCE2, HBA2, ERBB4, SELENOS, CDC16, VPS41, RPL36A, NDUFS1, NDUFS2, NDUFS3, NDUFS4, NDUFS5, NDUFS6, NDUFS7,
NDUFS8, MICAL1, CLTA, CLTC, FLG, SNRPN, SNRPB, SNRPC, SNRPA, SNRPF, SNRPG, SNRPE, LSM14A, HINT1, E2F6, EEF2, U2AF1, GPR160, TBP, SLX4, RTCB, RBBP7, RBBP5, RBBP4, RAB43,
MIER1, TOLLIP, PPP2R5A, PPP2R5C, H2AB1, MLLT1, MLLT3, UBAP1, PEX3, PEX2, PEX5, RPS13, RPS12, RPS11, RPS10, RPS17, RPS16, RPS15, RPS14, RPS19, RPS18, PTPRB, PTPRA, BRCC3, CENPS,
WDR35, EIF4A1, EIF4A3, AUNIP, TFPT, FAAP20, APC2, LRWD1, RAB11A, RAB11B, ZBTB16, DDX19B, TRIM63, PRKN, TELO2, TNFRSF1A, NDUFA10, MAD2L1BP, INO80E, INO80B, INO80C, DIS3L2, FNTA, VIM, AP2M1,
FBXO44, TAF6L, LRP1B, BBS9, BBS1, BBS2, BBS5, BBS4, BBS7, PIK3CA, PPP4C, PIK3CD, PIK3CG, ZSWIM7, MAX, MAK, CSDE1, CLIP1, VMA21, TBL1X, PAK1, SUB1, DRC4, ACTA1, WASHC2C,
SH3PXD2A, SMARCA1, SMARCA2, SMARCA4, SMARCA5, CUL9, CUL5, CUL7, CUL1, CUL2, CUL3, MMGT1, ARHGAP8, ARHGAP6, ANXA11, MRPL3, MRPL9, PTP4A1, GRB2, POLR2E, POLR2D, POLR2G, POLR2F, POLR2A, POLR2C,
POLR2B, POLR2L, POLR2I, POLR2H, POLR2K, POLR2J, CTU2, SIN3A, WASHC1, ING4, ING5, RNF40, ING2, ING3, CACNA1S, BTRC, IFNLR1, DEPDC1, SCYL1, STXBP1, ENY2, ICE2, ICE1, CDK1, CDK2,
CDK4, CDK7, CDK8, CDK9, SUPT3H, PPIL3, RPL14, RPL15, RPL17, RPL10, RPL11, RPL13, RPL18, RPL19, GPATCH1, SYK, TBL1XR1, CENPC, CENPA, TLR2, TLR1, TLR7, TLR4, NUP205, RTF1,
JAZF1, BCL10, FBXW11, MYH10, MYH13, PPP2R1A, FANCF, NAA38, NAA35, NAA30, NDUFC1, NDUFC2, BMI1, ADAR, SF3A1, SF3A2, SF3A3, RANBP2, UIMC1, CCNT1, MC1R, RPL39L, PLCB3, FAS, FAU,
HNRNPA2B1, COG8, COG3, COG2, COG1, CHTOP, COG7, COG6, COG5, COG4, CFTR, MNAT1, AR, NDUFAB1, FAAP24, IFNL1, TIMM10, RNF20, TAF8, CNOT8, CNOT3, CNOT2, CNOT1, CNOT7, CNOT6,
RNMT, DDX11L8, MYO6, INSRR, SLC11A2, TUBB2A, TUBB2B, NELFCD, ATP5PB, TOPBP1, GJD3, NUP42, NOP10, TIMM21, CASP10, PABPC1, PABPC4, CTNNBL1, PTPRN2, POLD1, POLD3, ORC6, ORC4, ORC5, ORC2,
ORC3, ORC1, VPS54, MRPL36, MRPL37, MRPL34, MRPL35, MRPL32, THOC3, THOC2, THOC1, THOC7, THOC6, THOC5, RECQL5, ELOB, CEP131, PPM1F, PPM1E, GCFC2, PPP1CB, PPP1CC, PPP1CA, SRP9, PPP2CA,
PPP2CB, VPS72, ARPC3, ARPC2, ARPC5, ITPR2, ITPR3, IGF1R, HID1, RING1, DDX11, TAS1R2, MSH2, MSH6, GPR84, TOX4, HCFC1, AP5M1, POP1, MYO18B, NCAPD2, NCAPD3, ZNF350, SMC3, SMC2,
SMC5, SMC6, ARL8B, ARL8A, HNF1A, UBE2E1, MCM3, FBXO21, FBXO27, FBXO25, FBXO24, AIM2, IQGAP1, IQGAP2, TUBA4A, LAMTOR4, LAMTOR5, LAMTOR1, LAMTOR2, LAMTOR3, CYCS, DDX3X, ANAPC15, ANAPC16, ANAPC11,
ANAPC10, MYC, SPC25, SPC24, KGD4, MRPS33, AMOT, LSM10, LSM11, CCND1, CCND2, RPS27A, INSIG2, TAF13, TAF12, TAF11, TAF10, NDUFV3, NDUFV1, LAMA1, LAMA5, TEP1, PKHD1, CNOT11, CNOT10,
SRP72, PAF1, UNC119, KAT6B, KAT6A, IMPG2, GPR37L1, ABRAXAS1, AP1G2, SCP2, HJURP, ACTL6A, HSPA5, HSPA8, PPP2R2A, PPP2R2C, CEP89, CEP85, HNRNPDL, TOP1, PES1, ASB4, NDC80, RPS4X, SNAPIN,
WDR62, SKIC8, SLC25A6, SLC25A5, MED26, USP47, ZPR1, RPS7, RPS6, RPS5, RPS3, RPS2, RPS9, RPS8, RPSA, TAPBP, MCM3AP, RPL29, RPL28, RPL24, RPL27, RPL26, RPL21, RPL23, RPL22,
COMMD1, SEM1, CHUK, ASH2L, APOBEC3H, APOBEC3D, APOBEC3G, APOBEC3F, NUP35, NUP37, BAZ1A, TAF9B, SF3B5, SF3B4, SF3B1, SF3B2, NSMCE4A, RLIM, PKD2L1, CWC27, CWC22, RGP1, JADE3, JADE2, JADE1,
STX1A, LSM3, KRT82, KRT84, STX12, STX17, PAN3, PAN2, H2AB3, H2AB2, NDUFB11, NDUFB10, ATP23, CNP, RIC1, SCN4B, ACTA2, ZNF224, SPCS1, PEA15, TNNC1, TNNC2, UBE4B, TRPC1, PLEKHA2,
TRPC5, MYH2, MYH1, MYH6, MYH7, MYH8, MYH9, BAGE3, PHF12, TIA1, GPR37, BCCIP, STUB1, CAPN6, SEPTIN12, GRAMD2B, VPS16, CNEP1R1, TUBGCP3, TUBGCP4, TUBGCP5, TUBGCP6, NCKIPSD, ARID1B, ARID1A,
EIF4E, RPL10A, RPL10L, MYO5B, CEP162, BMPR1B, CD2AP, BTBD1, BTBD2, GNGT2, CAVIN1, FBL, ITGA9, ITGA5, ITGAX, ITGAM, ITGAE, PRKAR2A, MAGT1, EIF4E1B, HOXA11, PDK2, KDM1A, PSMB9, PSMB8,
BEX1, CHMP4A, CHMP4B, ADRA2A, TIAL1, PLA2G7, FKBP1B, MAP1A, MAP1B, KIDINS220, LAMB2, HLA-DMB, GABBR1, CASQ2, ABI2, ABI1, KRT31, KCNA4, KCNA5, KCNA2, KCNA3, KCNA1, CYFIP1, BCL2, SERPINB6,
HLA-A, HIRA, ACTN2, EZR, TFAP4, NAT9, FOXF1, RAPGEF2, KCTD10, SSX2IP, DCX, ARCN1, INTS11, FMR1, MRPS7, LSM4, CBLL1, NCR1, SCN1B, B9D2, SCRIB, WWP2, JARID2, NACA, NR6A1,
CRHBP, FERMT3, FXR1, FXR2, KLC2, NRP1, NRP2, DYNLT1, STRA6, INTS12, INTS10, YWHAQ, RRP9, GRIA4, PPIH, ARL6, DCTN3, FGG, FGA, FGB, AHI1, ABCB8, LRP5, HLA-DOA, HLA-DOB,
MAP2, MAP7, CHRNA5, CHRNA6, PRPH, WASH4P, RSF1, HDGF, SSB, TEX14, DYNLL2, CARHSP1, COL6A1, COL6A2, MRPL10, GPN3, NFKB1, DDX25, CAPZA2, GRIN3B, LIN7C, IMMP2L, AP2B1, RANGAP1, KCNN1

Set: macromolecular complex
A stable assembly of two or more macromolecules, i.e. proteins, nucleic acids, carbohydrates or lipids, in which the constituent parts function together. (Gene Ontology, GO_0032991)
